HuBMAP ASCT+B Annotations
Organism: Homo sapiens
Source: Harmonizome
Anatomical structure and cell type biomarker annotations from the HuBMAP ASCT+B tables

Brain_CT2_Mgl 7: CX3CR1, OLR1
Brain_CT2_Mgl 9: AIF1, CX3CR1
Pancreas_CT2_Epsilon cell: UCHL1
Eye_CT2_Pericyte: COL4A1, KCNJ8, MGP, MYL9
Placenta_CT1_B cell: CD44, HLA-DRA, SDC1
Eye_CT1_keratocyte: CD34
Liver_CT1_hepatocyte: ABCB11, CYP2D6, MME
Brain_CT2_Mgl 6: ITGAX, SCIN
Spleen_CT1_Memory B Cell: CD19, CD27, KRT20, MS4A1
Kidney_CT1_regulatory T cell: FOXP3
Liver_CT1_Pit cell: ITGA1, TBX21
Liver_CT1_CD4+T cell: CD4, NCOR2
Brain_CT2_Epen 66: NTS
Brain_CT2_Oligo 47: OPALIN, PLP1
Brain_CT2_Vsmc 19: ACTA2, MECOM
Liver_CT1_Kupffer cell: CD68
Brain_CT1_NK cell: GNLY, NKG7
Knee_CT2_Homeostatic Chodrocyte: CCL2, MMP3, RCAN1
Spleen_CT1_T Follicular Helper Cell: CD4, CD69, CXCR5, ICOS, PDCD1, RPL17-C18orf32
Brain_CT2_DLNP 93: NXPH2, ROR1
Brain_CT2_Epen 70: GRAMD2A, TRDN
Kidney_CT1_Endothelial Cell: EMCN, FLT1, PECAM1
Brain_CT2_COP 38: BCAS1
Spleen_CT1_Stromal Cell: SIGLEC1, THY1
Liver_CT1_cuboidal cell: KRT19, KRT7
Brain_CT2_DLNP 92: FSHR
Skin_CT1_Mast cell: ENPP3
Brain_CT2_Mmb 323: TAC1
Brain_CT2_Oligo 44: ANLN, CARNS1, MOBP, SLC5A11, TF
Brain_CT2_VendC 15: ABCG2, HMCN1, MECOM
